BEAS-2B_cell
Homo sapiens, Enrichr library Jensen TISSUES

Set type: genes or proteins expressed in a tissue or cell type
Resource: http://tissues.jensenlab.org/

Genes (12):
KAZN, ZNF322, FGGY, HEMK2, TLK2, LMTK3, S100PBP, ARMC8, EZH1, DLGAP4, SIRAL2, ZNF337
